Organism: Drosophila melanogaster
Source: GTRD 18.06 (part 1 of 2)
Method: at least one ChIP-seq meta-cluster of the factor in the promoter, -1000 to +100 bp from the transcription start site

Bound genes (4242):
14-3-3epsilon, 14-3-3zeta, 140up, 4E-T, a, a6, aay, ab, Abca3, ABCB7, Abcd1, Abcd3, Abi, Abl, abs, Ac13E, Ac78C, Acat2, Acbp1, AcCoAS, Ace, ACOX1, Acsl, Act42A, Act5C,
Actn, ACXD, Ada, Ada2b, Ada3, AdamTS-B, Adar, Adf1, Adgf-A, Adgf-A2, Adh, Adhr, Adk2, Adsl, Adss, Ae2, Aef1, ago, Agpat2, Agps, AIF, AIMP2, Akap200, Akr1B, Aladin,
AlaRS, alc, Aldh-III, Aldh7A1, Alg-2, Alg1, Alh, alien, AlkB, Alp12, alpha-Cat, alpha-Catr, alpha-Est1, alpha-Est10, alpha-Est9, alpha-Man-Ib, alpha-Man-IIb, alpha-PheRS, alpha-Spec, alphaCOP, alphaTub84B, Als2, alt, amon, AMPdeam,
Amph, amrt, ana3, anchor, Ank, Ank2, anne, anox, Anp, Ant2, AnxB10, AnxB11, AnxB9, aop, aos, Aos1, AOX1, AP-1mu, AP-1sigma, AP-2alpha, Apc, Apc2, APC4, aph-1, apolpp,
Apoltp, app, APP-BP1, apt, Aptx, aralar1, Arc1, Arc2, Arc42, Arf4, Arf6, ArfGAP3, Arfrp1, Arglu1, ArgRS, ArgRS-m, Arl1, Arl4, Arl8, arm, armi, Arp1, Arp10, Arp53D, Arp6,
Arpc2, Art3, Asator, Asciz, ash1, asl, AsnRS, AsnS, Asph, AspRS, AspRS-m, asrij, asRNA:CR11538, asRNA:CR17025, asRNA:CR42547, asRNA:CR42871, asRNA:CR43243, asRNA:CR43425, asRNA:CR43463, asRNA:CR43467, asRNA:CR43469, asRNA:CR43470, asRNA:CR43481, asRNA:CR43614, asRNA:CR43824,
asRNA:CR43833, asRNA:CR43889, asRNA:CR43957, asRNA:CR44030, asRNA:CR44031, asRNA:CR44053, asRNA:CR44067, asRNA:CR44155, asRNA:CR44169, asRNA:CR44293, asRNA:CR44367, asRNA:CR44390, asRNA:CR44429, asRNA:CR44807, asRNA:CR44892, asRNA:CR44960, asRNA:CR44962, asRNA:CR44989, asRNA:CR44996, asRNA:CR45008, asRNA:CR45108, asRNA:CR45121, asRNA:CR45135, asRNA:CR45175, asRNA:CR45281,
asRNA:CR45305, asRNA:CR45341, asRNA:CR45396, asRNA:CR45804, asRNA:CR45806, asRNA:CR45827, asRNA:CR45874, asRNA:CR45891, asRNA:CR45895, asRNA:CR45908, asRNA:CR45999, asRNA:CR46005, asRNA:CR46029, asRNA:CR46044, asRNA:CR46070, asRNA:CR46082, asRNA:CR46093, asRNA:CR46262, asRNA:CR46263, ast, asun, Asx, Atat, Ate1, Atet,
Atf6, Atg1, Atg13, Atg16, Atg18a, Atg2, Atg4b, Atg6, Atg7, Atg9, ath, atms, atos, Atox1, ATP6AP2, Atpalpha, ATPsynbeta, ATPsynC, ATPsynCF6, ATPsynD, ATPsynF, ATPsyngamma, ATPsynO, Atx2, aurA,
aurB, aus, ave, awd, axed, Axn, B4, B52, bab2, babo, babos, Bacc, Baldspot, barc, bark, barr, baz, bbc, bbg, BBIP1, bbx, BCAS2, Bcat, BckdhB, BCL7-like,
bcn92, Bdbt, bdg, Bdp1, be, BEAF-32, beag, beat-IIIc, Bem46, Best1, Bet1, beta'COP, beta-Man, beta-PheRS, beta-Spec, beta4GalNAcTB, betaggt-I, betaTub56D, Bhmt, BI-1, bib, bic, BicD, Bicra, bigmax,
Bin1, bin3, bip1, Bka, Blm, Blos2, Blos3, blot, blow, bmm, BNIP3, bnl, boca, bocks, BOD1, Boh1, boi, bol, Boot, BORCS5, BORCS6, bowl, br, brat, brk,
brm, Brms1, bru2, BRWD3, brwl, Bsg, bsk, Btk, Bub1, Bub3, BubR1, bug, Bug22, BuGZ, Bulli, bun, bves, Bx, Bx42, by, bys, c(2)M, c11.1, C1GalTA, Ca-alpha1T,
CaBP1, cact, Cad86C, Cad87A, CadN, Cadps, cag, CAH3, CalpA, CalpB, Calr, Cals, Cam, CaMKI, CaMKII, cana, CanB, Cand1, CAP, Cap-D2, Cap-H2, caps, capu, car, CARPB,
Cat, cav, caz, Cbp20, cbt, Ccdc114, Ccdc85, CCHa1-R, CCKLR-17D3, CCT2, CCT5, CCT6, CCT8, Ccz1, CD98hc, CDase, Cdc14, Cdc27, Cdc37, Cdc50, Cdc7, Cdep, CdGAPr, cdi, Cdk1,
Cdk12, CDK2AP1, Cdk8, ced-6, CenB1A, CenG1A, Cep164, cer, Cerk, cert, Cfp1, Cftr, CG10011, CG10026, CG10055, CG10077, CG10098, CG10139, CG10147, CG10165, CG10232, CG10237, CG10274, CG10283, CG10286,
CG10321, CG10333, CG10336, CG10337, CG10343, CG10348, CG10365, CG10376, CG10395, CG10405, CG10413, CG10417, CG10431, CG10433, CG10435, CG10444, CG10445, CG10465, CG10466, CG10467, CG10492, CG10508, CG10510, CG10512, CG10527,
CG10565, CG10581, CG10584, CG10602, CG10628, CG10663, CG10731, CG10737, CG10738, CG10747, CG10802, CG10803, CG10804, CG10809, CG10863, CG10874, CG1092, CG10949, CG10962, CG11034, CG11035, CG1105, CG11050, CG11052, CG11076,
CG11089, CG11151, CG11168, CG11247, CG11248, CG11267, CG11309, CG11357, CG11360, CG11367, CG11409, CG11414, CG1142, CG11426, CG11436, CG11444, CG1146, CG11474, CG11523, CG11555, CG11597, CG11601, CG1161, CG11638, CG11655,
CG11679, CG11686, CG11695, CG11696, CG11699, CG11700, CG11710, CG11755, CG11771, CG11788, CG11790, CG11791, CG11807, CG11825, CG11839, CG11857, CG11858, CG11883, CG11899, CG11927, CG11964, CG11975, CG11999, CG12010, CG12016,
CG12024, CG12025, CG12054, CG12065, CG12075, CG12084, CG12091, CG12093, CG12099, CG12106, CG12112, CG12128, CG12129, CG12155, CG12159, CG12177, CG12237, CG1227, CG12290, CG12316, CG12321, CG12325, CG12343, CG1236, CG12379,
CG12384, CG12402, CG12520, CG12541, CG12560, CG12567, CG12576, CG12643, CG1265, CG12698, CG1271, CG12713, CG12744, CG1275, CG12811, CG12863, CG12880, CG12896, CG12909, CG12929, CG12935, CG12942, CG12945, CG12948, CG12986,
CG13001, CG13004, CG13014, CG13032, CG13077, CG13085, CG1309, CG1316, CG1317, CG13185, CG13197, CG13252, CG13295, CG13339, CG13365, CG13380, CG13384, CG13390, CG13398, CG1344, CG13484, CG13501, CG13531, CG13551, CG13560,
CG13605, CG13631, CG13689, CG13690, CG13698, CG13784, CG13806, CG13807, CG13850, CG13876, CG13887, CG13893, CG13894, CG13895, CG13896, CG13901, CG13917, CG13919, CG13921, CG13926, CG13928, CG13933, CG13970, CG13994, CG14005,
CG1407, CG14073, CG14079, CG14085, CG14100, CG1416, CG14174, CG14207, CG14244, CG14253, CG14269, CG14270, CG14275, CG14292, CG14434, CG14440, CG14441, CG14450, CG14451, CG14464, CG14502, CG14545, CG14629, CG1463, CG14641,
CG14642, CG14645, CG14647, CG14664, CG14696, CG14710, CG14711, CG14757, CG14767, CG14818, CG1486, CG14860, CG14907, CG14965, CG14968, CG14971, CG14982, CG14995, CG15011, CG15012, CG15014, CG15019, CG15082, CG15083, CG15084,
CG15093, CG15097, CG15098, CG15111, CG15118, CG1513, CG15141, CG15160, CG15172, CG15208, CG15209, CG15211, CG15237, CG1532, CG15365, CG15390, CG15435, CG1544, CG15465, CG15482, CG15514, CG15601, CG15611, CG15717, CG1572,
CG15739, CG15742, CG15743, CG15747, CG1575, CG15771, CG1578, CG15784, CG1582, CG15822, CG15861, CG15891, CG15892, CG15916, CG1602, CG1620, CG1628, CG1635, CG1671, CG16721, CG1677, CG16787, CG16790, CG16812, CG16868,
CG16890, CG16903, CG16972, CG16974, CG17002, CG1703, CG17065, CG17141, CG17186, CG17202, CG17224, CG17233, CG17260, CG17264, CG17271, CG17292, CG17294, CG17327, CG17364, CG1738, CG17385, CG17486, CG17490, CG17493, CG17508,
CG17528, CG17544, CG17568, CG17574, CG17597, CG17625, CG1764, CG17646, CG17648, CG17681, CG17683, CG17712, CG17726, CG17776, CG17778, CG17807, CG17816, CG17834, CG1785, CG17883, CG17896, CG1792, CG17928, CG18011, CG18081,
CG1812, CG18135, CG18178, CG18213, CG1824, CG18259, CG1827, CG18273, CG18428, CG18476, CG18508, CG18528, CG18547, CG18549, CG18659, CG18661, CG18766, CG18809, CG1907, CG1910, CG1927, CG1943, CG1965, CG1971, CG1998,
CG2004, CG2017, CG2059, CG2100, CG2126, CG2129, CG2201, CG2211, CG2247, CG2258, CG2310, CG2493, CG2519, CG2604, CG2608, CG2611, CG2641, CG2685, CG2694, CG2698, CG2712, CG2747, CG2765, CG2794, CG2811,
CG2818, CG2852, CG2865, CG2915, CG2921, CG2924, CG2926, CG2930, CG2931, CG2972, CG2991, CG2993, CG30010, CG30015, CG30046, CG30089, CG30099, CG30108, CG30109, CG30122, CG30156, CG30183, CG3021, CG30289, CG30291,
CG3032, CG30349, CG3036, CG3038, CG30383, CG30394, CG3040, CG30414, CG30440, CG3045, CG30460, CG30496, CG3061, CG3071, CG3085, CG3097, CG31038, CG3107, CG31075, CG31076, CG31125, CG31141, CG31145, CG31176, CG31195,
CG31211, CG31223, CG31224, CG31287, CG31368, CG31381, CG31407, CG31510, CG31523, CG31550, CG3156, CG31626, CG31635, CG31637, CG31638, CG31673, CG31674, CG31678, CG3168, CG31689, CG31705, CG31710, CG31715, CG31717, CG31789,
CG31793, CG31808, CG31855, CG31869, CG31875, CG31886, CG31917, CG31922, CG31955, CG31998, CG32017, CG32022, CG32037, CG32066, CG32075, CG32099, CG32100, CG32115, CG32147, CG32161, CG32176, CG32195, CG32221, CG3223, CG3224,
CG32243, CG32249, CG3226, CG32264, CG32276, CG32280, CG32354, CG32365, CG32369, CG32425, CG32428, CG32436, CG32448, CG32452, CG32473, CG32486, CG32512, CG32576, CG32638, CG32647, CG32767, CG3277, CG32772, CG3281, CG32813,
CG32814, CG32856, CG3294, CG32982, CG33017, CG33062, CG3309, CG33090, CG33095, CG33096, CG33108, CG33111, CG33116, CG33158, CG33170, CG33177, CG33217, CG33229, CG33230, CG33298, CG33331, CG33332, CG3342, CG33494, CG33523,
CG33635, CG33672, CG33679, CG33725, CG33932, CG33941, CG3408, CG34112, CG34117, CG34125, CG34126, CG34133, CG34136, CG34150, CG34164, CG34199, CG34203, CG34231, CG34242, CG34288, CG34305, CG34310, CG34325, CG3434, CG34347,
CG34355, CG3436, CG3437, CG34370, CG34376, CG34396, CG34417, CG34447, CG3448, CG3500, CG3527, CG3529, CG3548, CG3552, CG3566, CG3587, CG3603, CG3609, CG3625, CG3634, CG3638, CG3651, CG3652, CG3655, CG3702,
CG3726, CG3735, CG3740, CG3744, CG3764, CG3770, CG3776, CG3792, CG3815, CG3817, CG3857, CG3860, CG3862, CG3902, CG3909, CG3918, CG3961, CG40045, CG40191, CG4022, CG40228, CG4025, CG4042, CG40472, CG4080,
CG4098, CG41099, CG41128, CG41378, CG4174, CG4199, CG42233, CG42238, CG42239, CG42240, CG42258, CG42304, CG42327, CG42340, CG42353, CG42360, CG42361, CG42362, CG42363, CG42365, CG42374, CG4238, CG4239, CG42391, CG42394,
CG42455, CG42496, CG42497, CG42518, CG42524, CG42542, CG42553, CG42566, CG42588, CG42598, CG42637, CG42663, CG4267, CG42671, CG42673, CG42674, CG42676, CG42699, CG42711, CG42724, CG42726, CG42727, CG42747, CG4278, CG42788,
CG42832, CG4291, CG4294, CG4297, CG43062, CG43102, CG43116, CG43155, CG43273, CG43293, CG43345, CG43346, CG4338, CG4360, CG43658, CG43736, CG43759, CG43954, CG44006, CG4404, CG44040, CG4408, CG44088, CG44194, CG44286,
CG44325, CG4440, CG4455, CG44774, CG44838, CG4496, CG45085, CG45087, CG45088, CG45089, CG45092, CG45100, CG45101, CG45218, CG45263, CG45544, CG4558, CG4572, CG4592, CG4593, CG4596, CG4598, CG4619, CG4630, CG46306,
CG46309, CG46310, CG46311, CG46314, CG46315, CG46319, CG46321, CG46339, CG4645, CG4658, CG4676, CG4678, CG4686, CG4707, CG4733, CG4743, CG4766, CG4822, CG4829, CG4860, CG4914, CG4927, CG4968, CG4972, CG5001,
CG5003, CG5004, CG5013, CG5056, CG5087, CG5098, CG5112, CG5180, CG5181, CG5191, CG5196, CG5199, CG5214, CG5254, CG5262, CG5273, CG5276, CG5292, CG5346, CG5355, CG5390, CG5399, CG5439, CG5445, CG5446,
CG5455, CG5500, CG5504, CG5521, CG5541, CG5543, CG5554, CG5567, CG5577, CG5611, CG5646, CG5676, CG5704, CG5707, CG5708, CG5715, CG5727, CG5731, CG5746, CG5757, CG5758, CG5770, CG5776, CG5808, CG5823,
CG5828, CG5835, CG5846, CG5853, CG5854, CG5861, CG5885, CG5886, CG5888, CG5913, CG5916, CG5946, CG5953, CG5966, CG6006, CG6013, CG6051, CG6073, CG6094, CG6126, CG6163, CG6178, CG6179, CG6191, CG6204,
CG6276, CG6287, CG6293, CG6310, CG6321, CG6330, CG6333, CG6357, CG6420, CG6424, CG6425, CG6426, CG6454, CG6470, CG6479, CG6511, CG6550, CG6565, CG6610, CG6621, CG6650, CG6656, CG6664, CG6674, CG6685,
CG6689, CG6693, CG6695, CG6700, CG6766, CG6770, CG6785, CG6805, CG6833, CG6847, CG6891, CG6923, CG6927, CG6951, CG6959, CG6961, CG6962, CG6966, CG6983, CG7029, CG7044, CG7071, CG7099, CG7115, CG7130,
CG7139, CG7149, CG7156, CG7182, CG7183, CG7218, CG7220, CG7227, CG7231, CG7239, CG7272, CG7322, CG7369, CG7382, CG7386, CG7394, CG7430, CG7453, CG7458, CG7460, CG7484, CG7518, CG7530, CG7536, CG7546,
CG7556, CG7564, CG7601, CG7627, CG7632, CG7639, CG7655, CG7656, CG7668, CG7694, CG7706, CG7728, CG7737, CG7744, CG7745, CG7747, CG7785, CG7789, CG7824, CG7841, CG7849, CG7860, CG7879, CG7889, CG7900,
CG7920, CG7943, CG7950, CG7963, CG7966, CG7970, CG7985, CG7988, CG7991, CG8003, CG8004, CG8026, CG8034, CG8036, CG8043, CG8067, CG8112, CG8128, CG8135, CG8149, CG8152, CG8155, CG8173, CG8176, CG8180,
CG8187, CG8188, CG8202, CG8206, CG8209, CG8272, CG8281, CG8298, CG8306, CG8312, CG8314, CG8320, CG8323, CG8379, CG8399, CG8414, CG8441, CG8468, CG8478, CG8490, CG8507, CG8516, CG8526, CG8531, CG8545,
CG8547, CG8578, CG8620, CG8635, CG8642, CG8671, CG8726, CG8778, CG8788, CG8814, CG8833, CG8837, CG8839, CG8841, CG8892, CG8929, CG8944, CG8993, CG9003, CG9004, CG9008, CG9018, CG9135, CG9147, CG9171,
CG9175, CG9205, CG9213, CG9257, CG9281, CG9302, CG9328, CG9331, CG9346, CG9356, CG9360, CG9393, CG9399, CG9406, CG9410, CG9416, CG9436, CG9467, CG9471, CG9662, CG9663, CG9664, CG9667, CG9674, CG9727,
CG9743, CG9775, CG9776, CG9815, CG9849, CG9853, CG9875, CG9886, CG9890, CG9896, CG9932, CG9945, CG9948, CG9953, CG9981, CG9986, CG9992, chas, chb, Chc, Chchd2, Chd1, Chd3, Chd64, CheA56a,
CheB38c, cher, CHES-1-like, chic, chif, chk, CHKov1, chm, CHMP2B, chn, Chpf, Chro, Chsy, Cht11, ci, CIA30, Ciao1, CIAPIN1, cib, cic, cindr, Cip4, Cipc, Cirl, Ciz1,
ck, CkIIalpha, CkIIbeta, Cks30A, cl, Clamp, Clbn, Clc, ClC-b, Clic, CLIP-190, Cln7, Clp, ClpP, ClpX, clt, clu, cmet, Cmpk, CNBP, cnc, Cnep1r2, cnn, cno, Cnot4,
CNPYb, Cnx99A, Coa8, Cog3, Col4a1, cold, colt, comm, comm2, comt, conu, Coprox, Coq3, Coq4, Coq8, Coq9, cora, CoRest, corn, coro, corolla, cort, Cortactin, corto, cos,
Cox17, COX5A, COX6B, COX7B, COX8, Cp110, Cp190, cpa, Cph, cpo, Cpr, Cpr72Eb, Cpsf100, Cpsf160, Cpsf73, CR10102, CR14117, CR31032, CR33222, CR43142, CR45033, CR45716, crb, crc, CrebA,
CRIF, crim, Crk, crm, crp, crq, Crtc, Cse1, Csk, CSN1b, CSN4, CSN7, CSN8, Csp, CstF64, ct, cta, Ctf4, Cth, Ctl2, ctp, Ctr1A, Ctr9, ctrip, CtsK1,
CtsL1, CtsL4, Ctu2, cu, cue, cuff, Cul1, Cul2, Cul5, Cul6, cv, cv-2, cv-c, cv-d, cwo, CycA, CycB3, CycD, CycG, CycH, CycK, CYLD, Cyp1, Cyp4e2, Cyp6a17,
Cyp6a2, Cyp6a20, Cyp6a22, Cyp6a23, Cyp6a8, Cyp6a9, Cyp6d4, Cyp6u1, Cyp9c1, cype, Cypl, Cyt-b5, Cyt-b5-r, Cyt-c-p, D19A, D19B, D2hgdh, d4, da, Daao1, Dab, Dad, Dad1, dally, dap,
Dap160, Dark, daw, Daxx, dbe, dbo, Dbp80, dco, DCP2, Dcps, DCTN1-p150, DCTN2-p50, DCTN6-p27, Dd, Ddrgk1, Ddx1, Ddx56, Deaf1, DEF8, defl, Dek, Delta, deltaCOP, Desat1, Det,
Df31, Dg, Dgk, Dgp-1, dgrn, dgt5, dgt6, Dh31-R, Dh44-R2, Dhfr, DhpD, Dhpr, Dhps, Dhx15, dia, Diap1, Diap2, Dic1, Diedel, Dif, dikar, Dip-B, DIP-epsilon, DIP1, Dis3,
disp, dj-1beta, dl, Dlc90F, dlg1, Dlip2, Dll, dlp, dlt, dmGlut, dmpd, Dmtn, DnaJ-1, DnaJ-H, dnc, dnr1, Dnz1, Doa, dock, dod, dom, dor, Dp1, DPCoAC, Dph1,
Dph2, Dph4, Dpit47, Dpm3, dpr14, Drak, Drat, dre4, Drep1, Drep4, Drice, drl, drn, Droj2, Dronc, drongo, drpr, Drsl5, Drsl6, Dscam1, dsd, Dsp1, dsx, Dtwd2, Duba,
DUBAI, dup, Dus2, Dus3, dve, dx, Dyb, Dyrk2, Dyrk3, Dys, E(spl)m3-HLH, E(spl)mbeta-HLH, E(spl)mdelta-HLH, E(var)3-9, e(y)2, e(y)2b, e(y)3, E(z), E23, ear, eas, Eato, ebi, ec, ecd,
Echs1, eco, EcR, ECSIT, Ect3, Edc3, Edem1, Edem2, edl, EDTP, eEF1alpha1, eEF1delta, eEF1gamma, eEF2, eEF5, Efa6, eg, Egfr, egl, egr, eIF1, eIF2Bbeta, eIF2Bdelta, eIF2D, eIF3c,
eIF3g1, eIF3m, eIF4A, eIF4EHP, eIF4G1, eIF4G2, eIF5B, eIF6, Eip63E, Eip74EF, Eip75B, Eip78C, Eip93F, elav, elB, elgi, elm, Elp1, Elp4, Elp5, Elp6, ema, emc, EMC1, EMC10,
EMC2B, EMC5, EMC6, EMC7, EMC8-9, ena, EndoA, EndoGI, endos, Eno, enok, ens, Ent2, Eogt, Epg5, Eph, Ephrin, Eps-15, Ercc1, eRF1, eRF3, ERp60, ERR, Esyt2, et,
Etfb, Evi5, ex, Exn, Exo70, Exo84, ey, f, Faa, fabp, faf, Faf2, Fam92, fand, Fas1, Fas2, FASN1, Fatp1, Fatp3, fax, FBgn0003328, FBgn0003888, FBgn0004364, FBgn0010812, FBgn0014002,
FBgn0015393, FBgn0021818, FBgn0025683, FBgn0025687, FBgn0026370, FBgn0028336, FBgn0028974, FBgn0029082, FBgn0029899, FBgn0030170, FBgn0030294, FBgn0031842, FBgn0033075, FBgn0033356, FBgn0033465, FBgn0035416, FBgn0035707, FBgn0035987, FBgn0036998, FBgn0036999, FBgn0037010, FBgn0037636, FBgn0037744, FBgn0038341, FBgn0038639,
FBgn0039450, FBgn0039959, FBgn0040237, FBgn0044510, FBgn0050497, FBgn0051713, FBgn0052226, FBgn0053199, FBgn0058178, FBgn0082953, FBgn0086047, FBgn0086081, FBgn0086082, FBgn0259700, FBgn0259704, FBgn0259705, FBgn0259979, FBgn0260441, FBgn0263039, FBgn0264740, FBgn0264741, FBgn0264751, FBgn0264816, FBgn0265180, FBgn0265189,
FBgn0265190, FBgn0265191, FBgn0265434, FBgn0266441, FBgn0266452, FBgn0266526, FBgn0267040, FBgn0267912, FBgn0285962, fbp, Fbw5, Fbxl4, FBXO11, Fbxo42, Fdh, fdl, Fdx2, Fem-1, Fen1, fend, FER, Fer1HCH, Fer2LCH, Fhos, Fib,
Fibp, FIG4, Fign, Fili, Fim, Fip1, fipi, Fis1, Fit1, Fkbp14, Fkbp59, fl(2)d, flfl, fliI, flw, Fmo-2, fng, Fntb, fog, foi, fok, for, form3, foxo, Fpgs1,
Fpps, fra, fray, frc, frj, Frl, fru, Fs, fs(1)h, fs(1)K10, fs(2)ltoPP43, fsd, ftz-f1, FucTA, FucTB, Fur1, fwd, fws, fz, fz2, fz3, fzr, G9a, GABA-B-R3, Gadd45,
Gale, galectin, Galphai, Galphas, gammaTub23C, GAPcenA, Gapdh1, Gapdh2, Gar1, Gart, garz, GATAd, GatC, gbb, Gbeta13F, Gbp1, Gbp2, Gbs-70E, GCC185, gce, gcl, Gclc, Gclm, Gcn5, Gcna,
GCS1, Gdap2, Gdh, Gdi, GEFmeso, gek, gem, geminin, Gen, Gfat2, ghi, GILT1, GILT2, GILT3, Gip, Girdin, gish, Gk1, gkt, GLaz, GlcAT-P, GlcAT-S, GlcT, glec, Glg1,
Gli, GlnRS, glo, Glo1, glob1, GLS, Glt, GluProRS, Glut4EF, Glyp, GlyRS, Gmap, Gmd, Gmer, GMF, Gmppa, Gmppb, GNBP1, GNBP2, Gnf1, Gnpat, Gnpnat, gol, Golgin245, Gorab,
Gos28, Got2, Gp150, Gp93, Gpat4, Gpdh1, GPHR, gpp, Gprk1, Gprk2, Gr5a, Gr97a, Graf, GramD1B, grau, Grip, Grip71, Grip84, grk, grnd, gro, grp, Grx3, Gs1, Gs1l,
GstD1, GstD3, GstE1, GstE10, GstE11, GstE12, GstE13, GstE3, GstE6, GstE7, GstE8, GstO1, GstO2, GstO3, GstS1, GstT3, GstT4, Gtpx, Gug, gukh, gus, gw, Gyc76C, Gyf, H,
Hacd1, hang, Hap40, Haspin, Hat1, HBS1, Hcf, Hcs, HDAC3, HDAC4, hdly, heca, Hel89B, Hem, heph, Herc4, Herp, Hers, Hex-A, Hexim, Hexo1, Hexo2, hfp, hfw, Hibch

Factor: shep (alan shepard)
